Organism: Mus musculus
Source: miEAA, miRPathDB GO Biological process mature

microRNAs (1):
mmu-miR-3964

microRNA set: regulation of long-term neuronal synaptic plasticity
